GO term: gonadotropin-releasing hormone receptor binding
Species: Mus musculus
Database: Gene Ontology annotations
Description: Binding to a receptor for gonadotropin-releasing hormone (GnRH), a peptide hormone that is synthesized and released by the hypothalamus and is responsible for the release of follicle-stimulating hormone (FSH) and luteinizing hormone (LH) from the anterior pituitary.
Identifier: GO:0031530
Synonyms: GnRH receptor binding; gonadotrophin-releasing hormone receptor binding
Parent terms: is a peptide hormone receptor binding
Aspect: molecular function
Evidence codes: IBA biological aspect of ancestor

Genes annotated directly (1):
- Gnrh1 (gonadotropin releasing hormone 1): enables, IBA
